fetal ovary
Homo sapiens, Enrichr library Tissue Protein Expression from Human Proteome Map

Set type: proteins with high abundance in a cell line or tissue by mass spectrometry
Resource: http://www.humanproteomemap.org/index.php

Genes (301):
STRA8, LTO1, B4GALNT1, DUSP6, CCDC152, ASB3, S100G, RAD51, PAGE5, OR5K4, CDCA5, ZNF566, CCNE1, TCF21, RBIS, TTC14, PCDHB6, ZNF132, AMIGO1, SERPINA11, HSFX2, DSCC1, DNAJC15, CHIT1, HCFC1R1,
IL38, ZNRF1, TADA2A, ANKRD16, SOWAHA, M1AP, GPR75-ASB3, POU5F1, PAGE2B, PRRG2, WDR88, IL12B, ATXN1L, WDR76, C12orf76, RNF44, ZNF697, FAM219B, ABCG4, ZNF473, ARSK, MARVELD2, KPNA7, TFAP2C, OR11A1,
TM4SF18, NECAB3, OR5M9, CKS2, VWCE, TNFRSF10B, SLC9A4, TCF23, ARL14EP, ITM2A, ANAPC16, USP45, CENPM, INSIG1, OR6C4, DUSP8, TMEM39B, KLHL25, INSYN1, CXCR1, RALGDS, PCDHB12, ANHX, IL1R2, ZNF829,
PCDHB14, TAFA5, CLSPN, SLC35F2, ZNF575, OR6C3, SCARA3, ALKBH2, C2orf78, PLK1, COL13A1, OR6C75, IRS4, SLC30A4, UPP2, ALAS2, NPHP1, ZGLP1, PCGF3, ZNF583, LOC100287651, CDK5RAP1, CDC42EP5, SUV39H1, TDRD10,
RNASE7, PCDHB8, HSF4, TTC23, SLC5A9, FBRSL1, KCNK9, ZFAT, MOAP1, KRCC1, GRIK5, NANOS3, MCRIP2, GALNT8, CCDC89, TK1, FZD10, GINS2, ANAPC15, TRPV3, ODAPH, SNAI2, UBE2T, CASP16P, ADAM7,
RETNLB, CGREF1, SLC50A1, CCNB1, ZNF470, CENPT, PLEKHJ1, CABP2, SKA2, CCSER1, ELK1, CCNQ, APCDD1L, SACK1G, ZFTA, ZNF444, ABHD18, PCDHB4, LUZP4, CENPS-CORT, STXBP4, ADAMTS19, DNMT3B, FASTKD1, IFI44,
PCDHB7, CCDC30, TOMM6, SIRT6, SPIN2B, NT5DC4, PRSS16, YAE1, HIVEP1, KLRG2, SKA3, TIPIN, ZNF589, PRDM14, TRMT10A, RARA, RNF175, CHTF8, MBIP, POLE2, PCDHB10, LOC100506191, GIP, PRDM6, RTN4RL1,
AMHR2, SKA1, CDC20, CDKN2D, POLR1H, MYLIP, NKAPL, OR4D9, C9orf85, SVBP, CDCA7L, KIR2DS3, ZNF784, S1PR3, ZNF582, PCDHB11, RNF145, MINDY4, HS3ST4, NEK5, THAP9, IL12RB1, ZNF432, RARB, USP50,
GATA5, TEX35, SPIN2A, PDE7A, TAL1, SPHKAP, TMEM14A, YIPF2, USH1G, IFT20, BEAN1, TMTC2, LAPTM4A, NABP2, ZNF345, GEMIN7, BEND3, NABP1, DGKD, ZBTB24, GRIK4, METTL2A, TCEAL8, RTL9, OLR1,
CENPS, TMEM17, RNF128, STRA13, ZNF496, MPND, MIER2, ZNF655, ZNF260, ZNF580, GATA2, C9orf40, ZNF561, NXPE4, C2CD4D, HSFX1, ZBED4, ABO, ZCCHC4, ZFP69B, C4orf46, CEBPA, OR6C1, RARG, CHFR,
RPP25L, INCA1, ZNF404, NLRP14, TCP10L2, STRADB, C22orf39, MSC, PAGE2, KCTD4, PRR15, ZNF703, LHCGR, ZNF620, GINS4, SFMBT1, CDKN2A, TROAP, ZNF383, OR8K3, SEM1, CBX2, PKDREJ, RAB36, LRRTM1,
ZNF581, COPRS, TCP10L3, DOLK, ASB15, SACK1A, FHDC1, ZBED11, ZNF296, GRPEL2, CPEB1, CCPG1, METTL22, PTPN20, TMEM54, ARGFX, BAP1, EME1, ZFAND3, SMAGP, MYEOV, KLF16, GPR162, TET1, NKX2-4,
LOC100130705
